Organism: Rattus norvegicus
Source: Gene Ontology annotations
Aspect: molecular function
Evidence codes: ISO sequence orthology

Genes annotated directly (1):
- Htr4: enables, ISO

Further genes annotated to more specific terms (2):
Htr3a, Htr3b

GO term: serotonin receptor activity
Combining with the biogenic amine serotonin and transmitting a signal across a membrane by activating some effector activity. Serotonin (5-hydroxytryptamine) is a neurotransmitter and hormone found in vertebrates and invertebrates.
Identifier: GO:0099589
Parent terms: is a transmembrane signaling receptor activity
Child terms with annotated genes: serotonin-gated monoatomic cation channel activity (2)
